# CSNK2A1 (casein kinase 2 alpha 1)

Organism: Homo sapiens
Source: KEA3, HIPPIE library
Content: binding partners from HIPPIE

Interacting proteins (529):
AAVS1 ABCA1 ABCC1 ACACA ACAT2 ACE ACIN1 AIP AIRIM AKAP17A AKAP8 AKT1 ALKBH5 ANP32B APC APEX1 APOE APP AQP4 ARL6IP4 ARMCX3 ARNT ARR3 ARRB1 ARRB2
ATF1 ATF2 ATP2B1 ATP5F1A AURKA AURKAIP1 AUTS2 BCLAF1 BDP1 BHLHE40 BHLHE41 BID BIRC6 BMI1 BMS1 BRCA1 BRD2 BRF1 BRMS1 BRWD3 C1R CALD1 CALU CARD9 CASP2
CASQ2 CAV1 CAV2 CBX2 CBX4 CBX7 CBX8 CCDC6 CCNL1 CCNL2 CCT5 CD2BP2 CD5 CDC14B CDC25B CDC34 CDC37 CDH1 CDK1 CDK11A CDK16 CDK2 CDK4 CDK9 CDKN1A
CEP57 CEP76 CFDP1 CHD3 CHD4 CHEK1 CHEK2 CHUK CIRBP CLASP2 CLNS1A CLTB CNOT12 COPS4 COPS5 COPS7A CPSF6 CPSF7 CREB3L3 CREBBP CREM CSN1S1 CSN2 CSN3 CSNK2A1
CSNK2A2 CTDP1 CTNNA1 CTNNB1 CTR9 CUL7 CUX2 CXCL8 DAXX DCAF7 DDIT3 DDR1 DDX17 DDX21 DDX24 DDX3X DDX41 DDX54 DEK DELEC1 DHX16 DHX38 DKC1 DNAJB2 DPF3
DPY30 DTD1 DVL1 DVL2 DVL3 E4F1 EFTUD2 EGFR EGLN3 EGR1 EIF2B5 EIF2S1 EIF2S2 EIF3C EIF3F EIF3H EIF3J EIF4B EIF5 EIF5B ELAVL1 EPB41L2 EPB41L3 ERH ESR2
EXOSC9 F11R F5 FAF1 FBRS FBRSL1 FBXO28 FGF1 FGF2 FHOD3 FIBP FIP1L1 FKBP3 FKBP4 FLG FN1 FNBP4 FOS FXR1 FXR2 GABRR1 GABRR2 GAP43 GCFC2 GCH1
GGA1 GMFB GMNN GPI GPN1 GRB14 GTF2A1 GTF2A1L GTF2F1 GYS1 H2AX HCLS1 HDAC1 HDAC2 HDAC3 HDAC5 HDGFL2 HDLBP HECW2 HES6 HEXIM1 HEXIM2 HEY1 HIF1A HIRIP3
HLX HMGA1 HMGA2 HMOX2 HNRNPA2B1 HNRNPC HNRNPDL HNRNPL HOXB7 HSD17B8 HSF1 HSP90AA1 HSP90AB1 HSP90B1 HSPA4 HSPB1 HSPB8 HSPH1 HTATSF1 ICAM1 IFI16 IFRD1 IGF2R IGFBP3 IGSF8
IL16 INF2 IRF2 IRS1 ISG15 ITCH IWS1 JPH4 JUN KANK2 KDM1A KDM5C KIF1C KIF5C KLF1 KMT2B KPNA3 KRI1 KSR1 L1CAM LARP1 LARP7 LEO1 LGALS3 LIG1
LLGL2 LMNA LPIN3 LRRC59 LTV1 LUC7L LUC7L2 LUZP4 MAF1 MAGEA11 MAK16 MAP1LC3A MAPK1 MAPK14 MAPT MAST3 MAX MAZ MCM2 MCM3 MCRS1 MDC1 MDFIC MDM2 MEF2C
MEPCE MFAP1 MGMT MLLT1 MLX MPHOSPH10 MRPL38 MRPL4 MS4A1 MSH6 MTDH MYB MYC MYCN MYF5 MYH9 MYO1B NAF1 NANOG NAP1L1 NCAPD2 NCF1 NCOR1 NFKBIA NFKBIB
NFYA NIFK NKAP NKX2-5 NMD3 NMT1 NOL3 NOLC1 NOP56 NOP58 NPM1 NRF1 NRP1 NTRK1 NUCLEOLIN NUP98 NXF1 OBSL1 OGT OSBP OTUB1 PACS1 PAF1 PAFAH1B1 PAK1
PARP12 PAX7 PAXIP1 PBK PCGF3 PCGF5 PCGF6 PDAP1 PDCD4 PDIA6 PES1 PGR PHC1 PIAS1 PICALM PIH1D1 PIN1 PIN4 PIP4K2A PIP4K2C PLEKHA7 PLEKHO1 PML PNN POLR2A
POLR2E POP1 PPAN PPBP PPP1R1B PPP1R2 PPP1R8 PRCC PRKACB PRKDC PRNP PRPF38A PRPF40A PSEN2 PSIP1 PSMA3 PSMA4 PTEN PTPA PTPN1 PTPN4 PURB RANGAP1 RASSF10 RBBP4
RBBP5 RBM10 RBM17 RBM33 RBM34 RBMX RELA RGS19 RING1 RIOK1 RIOK2 RNF11 RNF111 RNF113A RNF43 RNF7 RNGTT RNPS1 RPA1 RPL13 RPL5 RPLP0 RPLP1 RPRD2 RPS3
RPS6KB1 RRAD RRP12 RRP1B RRP9 RSF1 RSL1D1 RSRC1 RTF1 RYBP SAFB SAP30BP SAT1 SCNN1A SEPTIN2 SERBP1 SERPINF1 SET SF3A1 SF3B1 SF3B2 SFN SFPQ SHOX SIN3A
SIRT1 SIRT7 SLBP SLC18A2 SLC4A1AP SLIRP SLX4 SMARCAD1 SMARCC2 SNAI1 SNCA SNCAIP SND1 SNRNP70 SP1 SPATS2L SPI1 SPIB SPP1 SPTBN1 SQSTM1 SRC SREK1 SRF SRRM1
SRRM2 SRRT SRSF10 SRSF11 SRSF2 SSB SSRP1 STAC3 STK26 STX1A SUB1 SUDS3 SUGT1 SULT1A1 SUMO1 SUPT16H SUPT4H1 SUPT5H SUPT6H SURF6 TAF1 TAF1D TCF7L2 TCOF1 TFAP2A
TH THAP1 THOC5 THRAP3 TMOD3 TMPO TOP1 TOP2A TP53 TP73 TSPYL1 TTLL7 UBAC1 UBE2A UBE2D3 UBE2R2 UBTF USP24 USP48 USP7 UTP14A UTP18 VAMP4 VDR VHL
VSX1 VSX2 VTN WAS WDR44 WDR48 WDR5 WDR55 WEE1 WWOX XK XKRYP7 XPO1 XRCC1 XRCC4 XRCC5 XRCC6 XRN2 YAF2 YBX1 YWHAB YWHAQ ZC3H13 ZC3H15 ZC3H8
ZCCHC17 ZHX1 ZRANB2 ZSCAN5A
